Organism: Homo sapiens
Source: Harmonizome dataset DepMap CRISPR Gene Dependency
Set type: cell line
Association: gene-cell line associations by sensitivity of cell line to gene knockdown
Measurement: relative cell proliferation

Genes (208):
MLKL, GYS2, SSPN, ADAMTS18, SYT10, ETFBKMT, HSPB3, BMAL2, CHIA, TUT7, DPEP2, DNAI7, MCTP2, KCNJ8, DIS3L2, BAMBI, SLCO1A2, SMARCA2, MARK3, IAPP, BHLHE41, AMN1, OLFM2, STK38L, TMTC1,
LMNTD1, TM7SF3, MIER3, CORT, MMACHC, ARL11, LYZL4, SOX5, SMCR8, FOXR2, CLEC18B, ASF1A, BICD1, DSC3, MTR, KRT14, USP14, CKLF, RBM12B, HBS1L, CCNO, SLCO3A1, RANBP10, S100A5, TDG,
DHX29, LMNB1, CHST5, RASSF8, ZNF619, CFAP276, SMPD3, DEDD, AKNA, ZNF775, SLC29A4, CNNM4, AKR7A3, FOS, PTPN1, SCAF8, CMAS, NFE2L2, RGL3, CHSY1, IGHMBP2, SP3, CTAGE1, ARPIN, OPRL1,
RBM18, KLHL42, APOBR, INKA2, PLVAP, MIB1, CDH16, MPRIP, TTC23, PDXDC1, SLF1, SPX, BTBD9, ETV3L, ST6GALNAC6, HAPLN3, H3-5, ANKLE1, CMTM1, IL17RE, CKAP2, ESRP2, CCDC124, LCE3C, EXOC3L1,
LSM1, FES, PGPEP1L, HOXD12, OR10A3, PTRH2, KLHL3, PRKD2, DNAJB1, HSF4, RABEP2, EXOC4, SHCBP1L, KDSR, MTRF1, RAB3A, CCNI2, MON2, CTNNBIP1, RESF1, SPN, RFTN2, MYO10, LRIG2, NEURL4,
GSC, FBXO17, TREM1, PLAG1, PTCHD4, TCEA3, BRPF3, SPTA1, PRDM9, MESD, MATCAP1, LMNA, ZC3H3, NMNAT1, FKBP1A, P2RY11, RTP4, IMPACT, FAM222B, CPAMD8, TIPE2, SLC6A8, DRAM2, OAS2, CD300LF,
PYROXD2, CDK3, SLC7A6, NANOS3, STT3A, SHTN1, ANXA9, PRR12, PAK2, OR1J4, ITPR2, SLC27A3, CYTH4, RCN3, RAD23A, EDC4, GLRX3, PNRC2, ZNF236, GZMK, ORM2, SIPA1L3, BGLAP, VPS4A, BECN1,
ZDHHC19, KLHL40, IL6ST, MGAT5, ARHGEF7, CTC1, MOB2, OR51L1, OR1J1, EXTL3, FADD, CCDC13, LKAAEAR1, SPATC1, SBK1, OR51V1, WWP2, CEP55, ZNF468, CYP27C1, STX11, WASL, LILRA5, ELMO2, DHODH,
HSD17B2, NRXN1, HOXA6, CD3D, BRICD5, LAT2, OR10A2, TPPP3

Gene list: NCIH838
Lung Adenocarcinoma cell line (Cancer Dependency Map)
Link: https://depmap.org/portal/cell_line/ACH-000416
